GO term: U4atac snRNA binding
Species: Bos taurus
Database: Gene Ontology annotations
Description: Binding to a U4atac small nuclear RNA (U4atac snRNA).
Identifier: GO:0030622
Parent terms: is a snRNA binding
Aspect: molecular function
Evidence codes: IEA electronic annotation; ISS sequence or structural similarity

Genes annotated directly (3):
- GEMIN5 (gem nuclear organelle associated protein 5): enables, IEA
- PRPF31 (pre-mRNA processing factor 31): enables, IEA
- SNU13 (small nuclear ribonucleoprotein 13): enables, ISS
